Gene set: EZETIMIBE
Species: Homo sapiens
Database: Harmonizome dataset DGIdb Drug Targets 2026
Description: A beta-lactam that is azetidin-2-one which is substituted at 1, 3, and 4 by p-fluorophenyl, 3-(p-fluorophenyl)-3-hydroxypropyl, and 4-hydroxyphenyl groups, respectively (the 3R,3'S,4S enantiomer). (Chemical Entities of Biological Interest Ontology, CHEBI_49040)
Link: https://dgidb.org/results?searchType=drug&searchTerms=EZETIMIBE
Set type: drug
Association: protein-drug associations by data aggregation and curation
Measurement: association by data aggregation

Genes (7):
- NPC1L1 (NPC1 like intracellular cholesterol transporter 1)
- ABCG8 (ATP binding cassette subfamily G member 8)
- ABCG5 (ATP binding cassette subfamily G member 5)
- ABCC2 (ATP binding cassette subfamily C member 2)
- SLCO1B1 (solute carrier organic anion transporter family member 1B1)
- NPSR1 (neuropeptide S receptor 1)
- ABCB1 (ATP binding cassette subfamily B member 1)
